Gene set: osteoclasts
Species: Mus musculus
Database: Enrichr library Mouse Gene Atlas
Set type: genes expressed above or below average in a tissue or tissue sample
Resource: http://biogps.org/downloads/

Genes (110):
- Bbs9 (Bardet-Biedl syndrome 9)
- Slc37a2 (solute carrier family 37 (glycerol-3-phosphate transporter), member 2)
- Acp5 (acid phosphatase 5, tartrate resistant)
- Shtn1 (shootin 1)
- Stard9 (StAR related lipid transfer domain containing 9)
- Ppp6r2 (protein phosphatase 6, regulatory subunit 2)
- Efcab11 (EF-hand calcium binding domain 11)
- Gpr137b-ps (G protein-coupled receptor 137B, pseudogene)
- Zfand5 (zinc finger, AN1-type domain 5)
- Spdl1 (spindle apparatus coiled-coil protein 1)
- Cyp2c39 (cytochrome P450, family 2, subfamily c, polypeptide 39)
- Ccny (cyclin Y)
- Calcr (calcitonin receptor)
- Gas2l3 (growth arrest-specific 2 like 3)
- Akip1 (A kinase interacting protein 1)
- Ubn2 (ubinuclein 2)
- 4930570E01Rik (RIKEN cDNA 4930570E01 gene)
- Atp6v1g1 (ATPase, H+ transporting, lysosomal V1 subunit G1)
- Abcd4 (ATP-binding cassette, sub-family D member 4)
- Tal2 (T cell acute lymphocytic leukemia 2)
- Xpr1 (xenotropic and polytropic retrovirus receptor 1)
- Lnpep (leucyl/cystinyl aminopeptidase)
- Hira (histone cell cycle regulator)
- Wdr12 (WD repeat domain 12)
- Gnptab (N-acetylglucosamine-1-phosphate transferase, alpha and beta subunits)
- Tfrc (transferrin receptor)
- Tmem144 (transmembrane protein 144)
- Sft2d2 (SFT2 domain containing 2)
- Zfp526 (zinc finger protein 526)
- Plxnd1 (plexin D1)
- Ctsk (cathepsin K)
- Rap2b (RAP2B, member of RAS oncogene family)
- Nfatc1 (nuclear factor of activated T cells, cytoplasmic, calcineurin dependent 1)
- Fbxl7 (F-box and leucine-rich repeat protein 7)
- Ap5s1 (adaptor-related protein 5 complex, sigma 1 subunit)
- Relch (RAB11 binding and LisH domain, coiled-coil and HEAT repeat containing)
- Mmp9 (matrix metallopeptidase 9)
- Abcb7 (ATP-binding cassette, sub-family B member 7)
- 1700018A04Rik (RIKEN cDNA 1700018A04 gene)
- Fignl1 (fidgetin-like 1)
- Slc9b2 (solute carrier family 9, subfamily B (NHA2, cation proton antiporter 2), member 2)
- Trdmt1 (tRNA aspartic acid methyltransferase 1)
- Arl8b (ADP-ribosylation factor-like 8B)
- Kif24 (kinesin family member 24)
- C230040D14
- Traf6 (TNF receptor-associated factor 6)
- Gpr137b (G protein-coupled receptor 137B)
- Metrnl (meteorin, glial cell differentiation regulator-like)
- Mst1r (macrophage stimulating 1 receptor (c-met-related tyrosine kinase))
- 1810015A16Rik (RIKEN cDNA 1810015A16 gene)
- Fkrp (fukutin related protein)
- Rpap1 (RNA polymerase II associated protein 1)
- Antxr2 (anthrax toxin receptor 2)
- Clec4a2 (C-type lectin domain family 4, member a2)
- Arsb (arylsulfatase B)
- Comtd1 (catechol-O-methyltransferase domain containing 1)
- Pex10 (peroxisomal biogenesis factor 10)
- Dennd1b (DENN domain containing 1B)
- Mfsd1 (major facilitator superfamily domain containing 1)
- Oscar (osteoclast associated receptor)
- C86753 (expressed sequence C86753)
- Tubb4b (tubulin, beta 4B class IVB)
- Gnasas1 (GNAS antisense RNA 1)
- Tmem65 (transmembrane protein 65)
- Camk1 (calcium/calmodulin-dependent protein kinase I)
- Knstrn (kinetochore-localized astrin/SPAG5 binding)
- Nkain1 (Na+/K+ transporting ATPase interacting 1)
- Adcy3 (adenylate cyclase 3)
- 4930456L15Rik (RIKEN cDNA 4930456L15 gene)
- 2210008F06Rik (RIKEN cDNA 2210008F06 gene)
- Gpnmb (glycoprotein (transmembrane) nmb)
- Angpt2 (angiopoietin 2)
- Brcc3 (BRCA1/BRCA2-containing complex, subunit 3)
- C78948 (expressed sequence C78948)
- Tcirg1 (T cell, immune regulator 1, ATPase, H+ transporting, lysosomal V0 protein A3)
- Kcnj2 (potassium inwardly-rectifying channel, subfamily J, member 2)
- Dpp7 (dipeptidylpeptidase 7)
- Rprd2 (regulation of nuclear pre-mRNA domain containing 2)
- Acer3 (alkaline ceramidase 3)
- Pxn (paxillin)
- Cd80 (CD80 antigen)
- Zfp28 (zinc finger protein 28)
- Nlrp9c (NLR family, pyrin domain containing 9C)
- Bub1 (BUB1, mitotic checkpoint serine/threonine kinase)
- Dcstamp (dendrocyte expressed seven transmembrane protein)
- Pheta1 (PH domain containing endocytic trafficking adaptor 1)
- Qpct (glutaminyl-peptide cyclotransferase (glutaminyl cyclase))
- Ctbs (chitobiase)
- Rptoros (regulatory associated protein of MTOR, complex 1, opposite strand)
- D17892 (expressed sequence D17892)
- Jdp2 (Jun dimerization protein 2)
- Nckap5l (NCK-associated protein 5-like)
- Ccdc12 (coiled-coil domain containing 12)
- Dock5 (dedicator of cytokinesis 5)
- Thsd4 (thrombospondin, type I, domain containing 4)
- C78024 (expressed sequence C78024)
- Hbp1 (high mobility group box transcription factor 1)
- Eya1 (EYA transcriptional coactivator and phosphatase 1)
- GM9461
- Gtf3c6 (general transcription factor IIIC, polypeptide 6, alpha)
- Snx8 (sorting nexin 8)
- Ocstamp (osteoclast stimulatory transmembrane protein)
- Krtap5-2 (keratin associated protein 5-2)
- Acap2 (ArfGAP with coiled-coil, ankyrin repeat and PH domains 2)
- Uap1l1 (UDP-N-acetylglucosamine pyrophosphorylase 1 like 1)
- Arhgap19 (Rho GTPase activating protein 19)
- Vps36 (vacuolar protein sorting 36)
- Hexb (hexosaminidase B)
- Mcoln3 (mucolipin 3)
- Atp13a2 (ATPase type 13A2)
